# ETV4 (ETS variant transcription factor 4)

Organism: Homo sapiens
Source: ChIP-Atlas target genes
Method: ChIP-seq peaks within 1 kb of the transcription start site, averaged over public experiments; at most 1,000 genes are listed

Genes ranked by mean peak score (1000):
SLC45A4, MTRNR2L8, SEPTIN9, MTRNR2L2, SNRPB2, ABI2, GTF2IRD2B, SCFD1, NKD1, TRIB3, LFNG, IPO4, ANKRD13D, DUSP6, WDR74, PLXNB1, TJAP1, SH3TC2, SNRPB, AKIRIN1, MRPL10, LRRC46, ZBTB38, HPN, XKR7,
FLOT1, HAL, U2SURP, ECT2, SLC39A10, LRRC61, ACTR3C, GTF2IRD2, CCL20, BLOC1S5, KLHL18, KIF9, FKBP1A, PNN, SMARCC2, GPR137, FUT5, TFAM, EXOC2, KANSL3, UBXN6, ICAM1, WNK4, DECR1, CARS1,
TEX10, MRPL53, CCDC50, TMEM230, FASTKD4, MRPL38, DNAAF2, CHCHD5, B3GAT3, ATG16L1, WFDC3, DNTTIP1, TOMM6, CIMIP5, SURF6, RABGGTA, RPS7, TBPL1, ETV4, HNRNPA2B1, CBX3, SF3B6, FAM228B, TANK, TJP2,
TMEM98, TRIQK, F2, AAR2, CLTC, STAU1, POLR2C, LYZ, DDX27, DYNLT2, ERMARD, PUS10, PEX13, COQ3, ALG10, ZNF184, GRPEL2, SECISBP2, MAD2L1BP, ENDOV, ERLIN2, TMBIM6, TRIM44, UTP25, CYBA,
ADPRHL1, ALG10B, KRT18, SEC14L1, H4C3, DEF6, PALB2, DCTN5, TNPO3, XRCC5, NAT8, TGIF2, LRP10, ZFP64, BZW1, NPAT, ATM, MGST2, AHSG, HEXA, RPS6, PSMD12, SNAP29, PI4KA, RPL37,
IDH3B, ZNF256, TAF3, DDX39B, BUD13, METTL9, SRARP, SCAND1, PSMF1, POLR2J3, DPP9, VPS25, EFHC1, GTF2H2C_2, KCTD5, MLLT11, CDC42SE1, ZEB1, MTIF2, CSNK1A1, AADAT, ZKSCAN3, THOC5, ITPK1, WASL,
DSP, ITGB1, SOWAHC, SEPTIN10, CWC25, ANKRD18A, FOXN2, RBM22, SEPTIN7, FBXW2, STAT1, AGT, CFLAR, GTF2H2, TRAPPC6B, BAIAP2, SMIM26, SIGLEC15, TINF2, MATN3, PPIL4, NSA2, GFM2, SF3A3, STAT6,
NME1-NME2, NME1, NID1, LDAH, ZSCAN12, SCNM1, LYSMD1, FBXO31, ATR, HNRNPLL, HSPE1-MOB4, HSPE1, HSPD1, VCF1, MTNAP1, ARSB, MFF, RGL2, NDUFS3, KBTBD4, ROCK2, RIPK1, METTL18, FIRRM, PIGC,
STX16, NOL11, USE1, CYP4V2, DDX5, ZBTB45, CCAR2, RNASET2, IL1RN, ORAI3, SLC51B, COPS7A, C12orf57, RPL29, TPM1, SLC25A45, DNAJC1, BOD1L1, MAP2K3, NRL, KLHL20, DCAF11, PGS1, CACFD1, NSUN6,
TPRKB, GTF2H2C, DPY19L3, YWHAB, KMT2A, UGGT1, KIF3B, THUMPD3, SPTLC1, ODF2, MRPL52, DPY19L4, COX20, PSRC1, LUC7L2, FMC1-LUC7L2, FMC1, DAXX, MCM7, AP4M1, NR1H2, HIRIP3, ZNF408, ARHGAP1, DAD1,
TOX4, SLC26A1, RAB2B, ISOC1, EFTUD2, DNAAF19, C2orf42, BIRC6, CWC22, CORO1C, UBL7, USP34, RPS14, RBM45, CAPRIN2, GSPT1, SKIC2, NELFE, PODNL1, HDDC2, DCAF15, PSMD9, HPD, TMEM14B, SNRPD1,
PRMT5, MED23, SNRPC, RPL32, RPS3A, MIA2, CHERP, HARS2, HARS1, TUT7, SLX1B, SLX1A, BOLA2B, BOLA2, RHOH, PCM1, TAF1B, RPL27, ZBED11, BAG6, USPL1, POLR1B, HMGB1, BOLA2-SMG1P6, ZNF165,
C6orf89, BLOC1S1, OVCA2, PANK3, COPB1, RALY, SIRT4, THAP1, PDE12, DDX18, STAM2, DBI, C2orf76, SLC35F5, ARMC9, SLC35H1, RGPD2, RGPD1, PACSIN2, ACYP2, SLC35A5, ATG3, PIP4K2B, ARPC3, UBA52,
KATNA1, GCFC2, UTS2B, PCCA, RFESD, BAD, RPS26, H4C8, DR1, APOM, EXOSC6, TNFRSF10B, SLC2A9, NOL10, EAPP, EDEM2, TIPARP, TAF11, SPG11, ROBO3, RIC8B, SERINC3, PIGBOS1, PIGB, ARL5B,
MRPL27, EME1, OSGEPL1, CCNDBP1, ITGB5, GTF3C3, NIP7, COG8, LONP2, INTS1, ABCC11, RIOK1, CAGE1, QPRT, ASB1, DDX17, PSMA6, MOB4, H4C12, PEX6, BCL2L13, SORT1, WDR48, SCN11A, CKS2,
TRIB1, SFSWAP, USP10, CCDC174, CLBA1, PFKM, STK35, UBOX5, FASTKD5, RRP15, MYL12A, HNMT, CALR3, C19orf44, BRIX1, MEA1, MANBAL, KLHDC3, RPL12, LRSAM1, COPS9, ABLIM1, FANCL, POLG2, EXOC5,
AP5M1, UBLCP1, REXO4, CCNL1, WASHC2C, REXO5, ERI2, BLOC1S4, MRPS23, RBM19, JAGN1, MAPRE1, MAGOH, SLC36A1, STK4, VPS72, CAPN10, ZSCAN32, ZNF174, STMN3, RPL26, NDUFS7, MTX2, SH3D19, PRMT3,
SIRT6, FAM177A1, CDK5RAP1, ANKRD24, ADH5, SNRPE, HIF1AN, DDX42, CCDC47, SERPINB1, SENP1, SERPINA11, TSEN54, CASKIN2, WDR45B, MRPS16, ZNF721, POLR2J, PIGG, TIGD1, ING5, IMPA1, EIF4E2, CYB5R3, RABGEF1,
HS1BP3, PAQR4, FAM8A1, NQO1, KDM5A, IPPK, CCDC77, GHDC, ADAM17, ZSCAN25, APOC2, SMARCD2, RMND1, DCPH1, YIPF3, POLR1C, UBFD1, EARS2, PPP1R35, SMIM15, C18orf32, ZSCAN9, RPS27A, RABL2B, NSUN5,
GINS3, CLHC1, NOC3L, DDX46, ACTR3, ZC3H10, APOB, ANKAR, EIF1AD, BANF1, SACM1L, XRN2, GRSF1, VPS52, RPS18, MTMR2, RPL38, NUF2, DARS1, SLC30A6, RAD50, FZR1, GFOD2, PMPCA, ENTR1,
RRAS, POLDIP3, MDM4, HNRNPF, HES6, ALDH18A1, GPX1, COA1, ACY1, ACSS3, FAM149B1, ECD, SDHAF3, RSRP1, POLI, PER2, EP300, STK11IP, PIGO, NF1, GTF3C2, EMC8, COX4I1, A2M, NT5C,
MCL1, MAP3K13, GGT7, SMIM14, GTF2A1, SUMO1, SCP2, H4C15, H4C14, EPC2, PPID, TADA3, AXL, ARPC4-TTLL3, ARPC4, FRG1, CTU1, C16orf46, PPP3R1, DHX8, GFM1, RAB17, MINDY2, GOSR2, GABPA,
CTDSP1, ATP5PF, PAK1IP1, LSG1, C6orf52, SCAMP4, ADAT3, RPL10A, C19orf53, TVP23B, SNRNP200, AARS2, WASHC4, ZKSCAN2, TTI1, RPRD1B, METTL23, JMJD6, EIF4EBP2, EEF2K, PRRG2, NOSIP, PEX39, LRMDA, ECI1,
GPR35, SRA1, WDR27, C6orf120, ZNF335, MYBL1, LSM5, KRR1, CGGBP1, C3orf38, NUDT3, AGGF1, MRPS34, EME2, SSBP1, RTEL1, MYL6B, HIGD1A, RAPGEF6, PLEKHG2, CLEC16A, MAN2C1, WDR55, STYXL1, PPIL3,
NIF3L1, ZNF384, MYL12B, SLX4, KMT5A, ASB6, TBP, SNUPN, PSMB1, HECTD1, DDX19B, ACTR2, PEX2, STRBP, METTL3, RSL24D1, RFWD3, MYDGF, VTA1, NMBR, EDC4, PSMD6, S100A2, RPL37A, PARG,
CLDN14, BAK1, AP1AR, ZMYND8, TOMM22, RPL6, MRPS33, ATIC, METTL5, DBNL, TTC23L, NRSN2, FCHSD2, CYTH2, TAF13, SNX30, NRAS, BMS1, SRBD1, ZKSCAN8, TSSC4, NELFCD, UBA6, TSSK6, TOMM20,
NDUFA13, TMEM198, STAT3, KIFC1, CHPF, SCYL3, POMP, RBSN, NDUFAB1, FAM120B, DIAPH1, CSRNP1, SOD2, SMG5, RNMT, LLPH, LENG8, MIMS1, AFG1L, UQCC6, BCLAF1, GATAD1, TTI2, KIF11, TMEM248,
NUTM1, NOP10, TAF1C, TRMT6, OPA1, MCM8, NGEF, NAA20, PROSER3, C14orf119, ACIN1, LSR, AURKAIP1, ATP5MC2, PDF, NECAP2, ERCC1, PRPF6, SRSF5, RPP14, PTRHD1, HTD2, CENPO, POM121C, TSPAN4,
MIA3, CYBC1, UTP3, EIF1B, ARK2N, TEFM, PPP1R15B, PPP1R11, MLX, ZNF24, ZNF655, CPT2, ARPC2, ZNF121, ZSCAN16, TXNL4B, MRPL17, DHX38, COMMD4, WBP2, GNAI2, APMAP, ZNF343, RFX3, WDR36,
WDR24, HEXIM1, MMP15, TOR1A, SRP54, ACVR1, VMA12, POLDIP2, ARHGDIA, RPS16, NCSTN, COPA, UBE2Q1, SEC23B, NGDN, PLK4, AQR, ORC5, AGFG1, RPL23, ERGIC3, TMEM14A, TRPC4AP, MAPK8IP3, UFD1,
ORC4, MORC2, MBD5, CYREN, CDC45, TRA2B, NOL7, NFAT5, PRKAG1, PEX12, FAM110A, TMEM147, TERF2, MRPS18C, KLHL32, HIGD2B, HELQ, BBS4, TIMM23, ARHGEF39, DRC4, WDR35, DDX19A, TXNDC17, SLC33A1,
RRN3, KIAA0753, ZNF878, VMP1, UBR1, STK16, PTRH2, GLB1L, ZCWPW2, H4C11, AZI2, ARF4, ANXA4, AAK1, EPB41L4B, CCR7, TTPAL, TP53RK, SOAT2, CCDC85B, ASXL1, RMDN1, H1-4, SEC23A, ETFDH,
C4orf46, ABT1, POLG, MOCS3, DPM1, ZNF518A, DYNLT4, SPRED2, BTBD19, BATF2, MFAP3, FAM114A2, BRAP, ACAD10, ADGRG3, NR0B2, LRRIQ3, FPGT-TNNI3K, FPGT, DCLRE1C, UNC50, UGGT2, DPP8, COA5, STIL,
TMBIM4, RNF216, PARK7, HSBP1, ERCC6L2, SNAPC5, SMG8, BTBD1, RARS1, NUP54, NDUFAF4, MTERF1, ANGPTL8, ZMPSTE24, PIK3R2, ISY1-RAB43, ISY1, ATXN2, RILPL1, MTMR14, CHMP3, CDK11A, NFE2L2, COMMD2, ERCC3,
DDX47, ATG2A, DDX1, DCAF10, ALDH3A2, STX12, AP3S2, SRD5A1, SF3B1, PDAP1, BUD31, YIPF4, SFT2D3, RPL11, AIP, TRNAU1AP, NUBP1, MC1R, ZG16B, USP32, CCNT1, SIRT5, PPIL2, MON1B, ZNF26,
TXNIP, SNRPG, TRMT11, TRIP4, BCL2L1, JAML, TM4SF5, TBL3, NAGK, MAPK1IP1L, CUL7, PDE11A, EIF2S2, EIF2S1, ATP6V1D, ANKRD12, ACOX3, TAF12, PPP2CB, NFX1, ZSWIM3, SDCBP2, CHMP7, ACOT8, SCAMP3,
LRWD1, ERCC5, ALKBH4, THG1L, PIGL, ITPA, DHRS2, CAP1, MKRN1, ZNF778, NSUN3, ERLEC1, DHFR2, ASB3, ZNF143, APOA2, TRIM15, PYM1, LRP2BP, IQCH, ESCO1, ANKRD37, AAGAB, JMJD1C, AP4E1,
ACTL6A, PCMT1, MRPL44, ALKBH2, AGMAT, TPT1, RTF2, ZNF512, ZNF232, TCTN3, RRS1, MOGAT3, TTK, PSMC3IP, PGGT1B, ULK4, METTL2A, POLR2M, SETD9, MST1, CWF19L2, ZC3H18, PDIA6, EIF1, ZNF277,
DOCK4, RPS15, FRA10AC1, AAAS, RPS3, PSMD7, HSD17B11, HEATR5A, UBXN8, RPS27, RBCK1, CSNK1G2, SLC24A1, INTS14, DLC1, LOC114841035, FKBP2, FSIP1, ADPRS, TPD52L2, OARD1, NFYA, G2E3, PYROXD1, POLR3E,
INO80C, TTC13, SRRT, SH2B1, ZDHHC7, ZNF622, ZNF799, VNN3P, CCN2, TBC1D16, RAB5IF, CCDC40, AP3S1, ANAPC5, OSBPL8, USP39, NCAPG, C2orf68, TMEM222, MTRF1L, TIMMDC1, MTF2, ATP5MJ, RUVBL1, ZNF443
